Transcription factor: SP110 (SP110 nuclear body protein)
Species: Homo sapiens
Database: ChEA3 tissue library, breast
Content: genes co-expressed with the factor in samples of this tissue

Co-expressed genes (300):
PARP9, OAS1, PARP14, APOBEC3G, EPSTI1, UBE2L6, PSMB9, IFI44L, DTX3L, SP100, IFI44, STAT1, OAS2, HCLS1, XAF1, OAS3, IFIH1, CMPK2, IFI35, HERC6, TRIM69, TRANK1, SAMD9L, USP18, SP140,
WIPF1, FYB1, SHFL, DOK3, CCR7, SELL, GZMA, LCP2, PRKCB, SASH3, IRF8, IKZF1, DOCK2, LGALS9, MYO1G, DDX60, PTPRC, NCKAP1L, IFI30, TAP1, SAMD9, MX2, MYO1F, SNX20, FRMD4B,
LCP1, IRF9, ISG20, RIGI, RAC2, IFITM1, THEMIS2, HLA-E, NMI, SKAP1, DDX60L, PTPN6, NCF4, EIF2AK2, CYTIP, SEPTIN6, NLRC5, MS4A1, PIK3AP1, DOCK8, APOL2, KLRG1, ACAP1, BTN3A3, CD84,
CCDC7, CD27, B2M, RIPOR2, RP11-290D2.5, ZEB2, DHX58, MX1, AL356053.1, ELMO2, SAMHD1, JAK3, PARVG, RP11-635N19.2, EVI2B, TRIM14, TRAF3IP3, GBP4, HELZ2, PIK3CG, CD48, CD226, CD53, PTPN7, TRIM22,
CD38, RPL21P11, ZNFX1, PLEK, IL10RA, ARHGAP4, PIGHP1, GVINP1, IFIT5, HLA-DQB1, FLI1, LAT2, IFIT1, GPR25, STAT2, AC009950.1, BTK, IRF7, ITGAX, TAS2R62P, RP11-400K9.1, PAX5, BATF2, IFI6, CYBB,
FCRL1, IL2RB, CTC-250P20.2, GAPT, IRAG2, HLA-F, CD300A, RASSF2, LILRB1, NAPSB, ITGB2, NCF2, FCRL3, RP11-747H12.5, GFI1, SLA, IFI27, RP3-399J4.4, LAPTM5, MYL6P4, IL16, MTND5P2, TFEC, DENND4A, RP11-24C14.1,
FAM78A, APOL1, RPL3P12, CAMK4, P2RY10, ITGAL, MNDA, PRDM1, CLEC2D, DOCK10, RP11-391L3.5, RP1-168P16.3, HERC3, SFT2D3, CD22, RPL17P2, PIM2, VN1R46P, OR8B6P, RP11-136H13.2, IRAK4, STK17B, RP4-635A23.3, FERMT3, STAP1,
CLEC17A, ERAP2, ZNF735, CARD8, APLF, RESF1, OFD1P15Y, GBP1, PLSCR1, P2RY8, FCRLA, RPSAP4, CTD-2370N5.3, CORO1A, ARHGAP30, CARF, ANGPT4, HNRNPA1P34, C16orf54, SETD2, SYT11, NCAPH2, ETV7, WDFY4, RPSAP18,
RP4-725G10.3, IGSF6, TIGIT, CTD-2349P21.1, CCR2, RPSAP42, IPCEF1, BTN3A2, EIF4EP4, RPSAP21, F11R, RP11-1113L8.6, PTPN18, NPL, KLHL6, KMT2C, CTD-3018O17.6, TRIM21, THEM7P, PSME2, GBP5, ZNF807P, ELMO1, TIPE2, RP1-13D10.3,
GPR18, ITSN2, CD74, PHF5AP1, ADAM28, IRF2, GAB3, CIITA, CCR1, LY86, RPL17P44, GIMAP7, CTSS, BBIP1, RP11-435F17.3, NLRC3, RPS2P44, OR8B7P, COX4I1P2, IL10RB, MEF2C, SP140L, FCER1G, IGHV1-69-2, TCL1A,
SLFN5, PATL2, RP11-574F21.3, TRAJ27, C19orf38, ITGA4, CNTRL, PARP10, HLA-DPA1, TMEM170A, SLC9A9, CXCL11, POU2F2, HLA-DMA, HNRNPA1P21, TPT1P7, HLA-DOA, NKTR, SRGN, NCF1C, RP4-742C19.12, CLEC4A, RP11-690I21.3, RPL23AP71, TRAJ44,
RP11-697H10.1, TRAJ54, MFNG, BIN2, CHIAP2, N4BP2L1, CCDC88B, RRN3P3, GANC, CPNE5, RP13-235E23.1, EAF2, MPEG1, IFIT2, CYTH4, ZC3HAV1, SYK, DOK2, RP11-77K12.1, C11orf21, ARHGDIB, GS1-531I17.3, ZC3H6, AKNA, RP11-618P13.1
